Gene list: TG(18:1(9Z)/20:4(8Z,11Z,14Z,17Z)/20:5(5Z,8Z,11Z,14Z,17Z))
Species: Homo sapiens
Database: Harmonizome dataset HMDB Metabolites of Enzymes
Link: http://www.hmdb.ca/metabolites/HMDB50217
Set type: metabolite
Association: protein-metabolite associations by manual literature curation
Measurement: association by literature curation

Genes (34):
APOA1, APOA4, APOA5, APOB, APOC3, APOE, CD36, CEL, CES1, CETP, CPT1A, CPT1B, CPT2, DGAT1, DGAT2, LIPA, LIPC, LIPE, LIPF, LIPG, LPL, MGLL, MOGAT1, MOGAT2, MOGAT3,
MTTP, P4HB, PLB1, PNLIP, PNLIPRP1, PNLIPRP2, PNPLA3, PNPLA4, SLC27A1
